Organism: Danio rerio
Source: Gene Ontology annotations
Aspect: biological process
Evidence codes: IEA electronic annotation; IMP mutant phenotype

Genes annotated directly (2):
- sigmar1 (sigma receptor chaperone 1): acts upstream of or within, IMP PMID:34681705
- stard7 (StAR related lipid transfer domain containing 7): involved in, IEA

Further genes annotated to more specific terms (8):
- scn1lab (sodium channel, voltage-gated, type I like, alpha b)
- smn1 (survival of motor neuron 1, telomeric)
- uqcc2 (ubiquinol-cytochrome c reductase complex assembly factor 2)
- cox7a2b (cytochrome c oxidase subunit 7A2b)
- lyrm5b (LYR motif containing 5b)
- cox7a1 (cytochrome c oxidase subunit 7A1)
- cox7a2l (cytochrome c oxidase subunit 7A2 like)
- lyrm5a (LYR motif containing 5a)

GO term: regulation of cellular respiration
Any process that modulates the frequency, rate or extent of cellular respiration, the enzymatic release of energy from organic compounds.
Identifier: GO:0043457
Parent terms: is a regulation of generation of precursor metabolites and energy
Regulates: regulates cellular respiration
Child terms with annotated genes: negative regulation of cellular respiration (2); positive regulation of cellular respiration (1); regulation of aerobic respiration (8)
